# nuclear receptor activity (GO:0004879)

Organism: Homo sapiens
Source: miEAA, GO Annotations indirect mature

microRNAs (904):
hsa-let-7a-3p, hsa-let-7a-5p, hsa-let-7b-3p, hsa-let-7b-5p, hsa-let-7c-5p, hsa-let-7d-5p, hsa-let-7e-5p, hsa-let-7f-1-3p, hsa-let-7f-2-3p, hsa-let-7f-5p, hsa-let-7g-5p, hsa-let-7i-5p, hsa-miR-1-3p, hsa-miR-100-5p, hsa-miR-101-3p, hsa-miR-106a-5p, hsa-miR-106b-5p, hsa-miR-107, hsa-miR-10a-3p, hsa-miR-10a-5p, hsa-miR-10b-5p, hsa-miR-1178-3p, hsa-miR-1178-5p, hsa-miR-1179, hsa-miR-1181,
hsa-miR-1185-1-3p, hsa-miR-1185-2-3p, hsa-miR-1197, hsa-miR-1206, hsa-miR-122-5p, hsa-miR-1224-3p, hsa-miR-1227-3p, hsa-miR-1233-5p, hsa-miR-1234-3p, hsa-miR-1236-3p, hsa-miR-1237-3p, hsa-miR-1237-5p, hsa-miR-1238-5p, hsa-miR-124-3p, hsa-miR-124-5p, hsa-miR-1246, hsa-miR-1249-5p, hsa-miR-1250-3p, hsa-miR-1258, hsa-miR-125a-5p, hsa-miR-125b-1-3p, hsa-miR-125b-5p, hsa-miR-126-5p, hsa-miR-1262, hsa-miR-1263,
hsa-miR-1267, hsa-miR-127-5p, hsa-miR-1273c, hsa-miR-1273h-5p, hsa-miR-1275, hsa-miR-1277-3p, hsa-miR-1277-5p, hsa-miR-1279, hsa-miR-128-3p, hsa-miR-1288-5p, hsa-miR-129-5p, hsa-miR-1290, hsa-miR-1292-3p, hsa-miR-1293, hsa-miR-1294, hsa-miR-1298-5p, hsa-miR-1304-3p, hsa-miR-1305, hsa-miR-130a-3p, hsa-miR-130b-3p, hsa-miR-130b-5p, hsa-miR-132-3p, hsa-miR-1321, hsa-miR-1324, hsa-miR-133a-3p,
hsa-miR-133a-5p, hsa-miR-1343-5p, hsa-miR-135b-3p, hsa-miR-136-5p, hsa-miR-137-3p, hsa-miR-138-2-3p, hsa-miR-138-5p, hsa-miR-139-5p, hsa-miR-140-3p, hsa-miR-140-5p, hsa-miR-141-3p, hsa-miR-142-3p, hsa-miR-143-3p, hsa-miR-143-5p, hsa-miR-144-3p, hsa-miR-145-5p, hsa-miR-1468-3p, hsa-miR-146a-5p, hsa-miR-146b-5p, hsa-miR-147a, hsa-miR-148a-3p, hsa-miR-148b-3p, hsa-miR-149-3p, hsa-miR-149-5p, hsa-miR-150-5p,
hsa-miR-152-3p, hsa-miR-153-5p, hsa-miR-1537-5p, hsa-miR-154-3p, hsa-miR-155-5p, hsa-miR-15a-5p, hsa-miR-15b-3p, hsa-miR-15b-5p, hsa-miR-16-1-3p, hsa-miR-16-2-3p, hsa-miR-16-5p, hsa-miR-17-5p, hsa-miR-181a-5p, hsa-miR-181b-5p, hsa-miR-182-5p, hsa-miR-1827, hsa-miR-183-5p, hsa-miR-185-3p, hsa-miR-185-5p, hsa-miR-186-3p, hsa-miR-186-5p, hsa-miR-18a-5p, hsa-miR-18b-5p, hsa-miR-190a-3p, hsa-miR-1910-3p,
hsa-miR-1910-5p, hsa-miR-192-3p, hsa-miR-192-5p, hsa-miR-193b-3p, hsa-miR-193b-5p, hsa-miR-194-3p, hsa-miR-194-5p, hsa-miR-195-3p, hsa-miR-195-5p, hsa-miR-196a-3p, hsa-miR-196a-5p, hsa-miR-196b-5p, hsa-miR-197-3p, hsa-miR-1976, hsa-miR-19a-3p, hsa-miR-19a-5p, hsa-miR-19b-1-5p, hsa-miR-19b-2-5p, hsa-miR-19b-3p, hsa-miR-200a-3p, hsa-miR-203a-3p, hsa-miR-203a-5p, hsa-miR-204-5p, hsa-miR-205-3p, hsa-miR-205-5p,
hsa-miR-2052, hsa-miR-2054, hsa-miR-206, hsa-miR-20a-5p, hsa-miR-20b-5p, hsa-miR-21-3p, hsa-miR-21-5p, hsa-miR-211-5p, hsa-miR-2110, hsa-miR-2113, hsa-miR-2115-3p, hsa-miR-2116-3p, hsa-miR-214-5p, hsa-miR-215-5p, hsa-miR-216a-3p, hsa-miR-216a-5p, hsa-miR-217-5p, hsa-miR-218-5p, hsa-miR-22-3p, hsa-miR-221-3p, hsa-miR-222-3p, hsa-miR-223-3p, hsa-miR-223-5p, hsa-miR-2276-5p, hsa-miR-2355-3p,
hsa-miR-23a-3p, hsa-miR-24-1-5p, hsa-miR-24-3p, hsa-miR-2467-3p, hsa-miR-2467-5p, hsa-miR-25-3p, hsa-miR-2681-5p, hsa-miR-26a-5p, hsa-miR-26b-3p, hsa-miR-26b-5p, hsa-miR-27a-3p, hsa-miR-27a-5p, hsa-miR-27b-3p, hsa-miR-28-5p, hsa-miR-2861, hsa-miR-297, hsa-miR-298, hsa-miR-29a-3p, hsa-miR-29b-1-5p, hsa-miR-29b-3p, hsa-miR-300, hsa-miR-301a-3p, hsa-miR-301b-3p, hsa-miR-302a-3p, hsa-miR-302b-3p,
hsa-miR-302c-3p, hsa-miR-302d-3p, hsa-miR-302e, hsa-miR-30a-3p, hsa-miR-30a-5p, hsa-miR-30b-3p, hsa-miR-30c-1-3p, hsa-miR-30c-2-3p, hsa-miR-30c-5p, hsa-miR-30d-3p, hsa-miR-30d-5p, hsa-miR-30e-3p, hsa-miR-31-5p, hsa-miR-3117-3p, hsa-miR-3121-5p, hsa-miR-3122, hsa-miR-3123, hsa-miR-3126-3p, hsa-miR-3127-3p, hsa-miR-3130-3p, hsa-miR-3133, hsa-miR-3139, hsa-miR-3148, hsa-miR-3149, hsa-miR-3150a-3p,
hsa-miR-3152-5p, hsa-miR-3153, hsa-miR-3156-3p, hsa-miR-3157-3p, hsa-miR-3158-5p, hsa-miR-3160-5p, hsa-miR-3161, hsa-miR-3162-5p, hsa-miR-3165, hsa-miR-3167, hsa-miR-3170, hsa-miR-3171, hsa-miR-3173-3p, hsa-miR-3174, hsa-miR-3175, hsa-miR-3176, hsa-miR-3177-3p, hsa-miR-3180, hsa-miR-3180-3p, hsa-miR-3180-5p, hsa-miR-3182, hsa-miR-3185, hsa-miR-3190-5p, hsa-miR-3195, hsa-miR-3196,
hsa-miR-3199, hsa-miR-32-3p, hsa-miR-32-5p, hsa-miR-3202, hsa-miR-320a-3p, hsa-miR-320b, hsa-miR-320c, hsa-miR-320d, hsa-miR-320e, hsa-miR-323a-3p, hsa-miR-324-5p, hsa-miR-326, hsa-miR-328-5p, hsa-miR-329-3p, hsa-miR-330-3p, hsa-miR-330-5p, hsa-miR-331-3p, hsa-miR-335-3p, hsa-miR-335-5p, hsa-miR-337-3p, hsa-miR-33a-3p, hsa-miR-33a-5p, hsa-miR-33b-3p, hsa-miR-33b-5p, hsa-miR-340-5p,
hsa-miR-342-3p, hsa-miR-342-5p, hsa-miR-346, hsa-miR-34a-3p, hsa-miR-34a-5p, hsa-miR-34b-5p, hsa-miR-34c-5p, hsa-miR-3606-3p, hsa-miR-3609, hsa-miR-361-5p, hsa-miR-3611, hsa-miR-3612, hsa-miR-3613-5p, hsa-miR-3616-3p, hsa-miR-3616-5p, hsa-miR-3617-3p, hsa-miR-362-3p, hsa-miR-3622a-3p, hsa-miR-3622a-5p, hsa-miR-3622b-3p, hsa-miR-363-5p, hsa-miR-3646, hsa-miR-3650, hsa-miR-3659, hsa-miR-365a-5p,
hsa-miR-365b-5p, hsa-miR-3662, hsa-miR-3663-5p, hsa-miR-3666, hsa-miR-3667-3p, hsa-miR-3668, hsa-miR-367-5p, hsa-miR-3671, hsa-miR-3675-3p, hsa-miR-3679-3p, hsa-miR-3680-5p, hsa-miR-3681-3p, hsa-miR-3683, hsa-miR-3688-5p, hsa-miR-3689a-3p, hsa-miR-3689a-5p, hsa-miR-3689b-3p, hsa-miR-3689b-5p, hsa-miR-3689c, hsa-miR-3689d, hsa-miR-3689e, hsa-miR-3689f, hsa-miR-369-3p, hsa-miR-3692-3p, hsa-miR-3714,
hsa-miR-371b-3p, hsa-miR-372-3p, hsa-miR-373-3p, hsa-miR-374a-5p, hsa-miR-374b-5p, hsa-miR-375-3p, hsa-miR-376c-3p, hsa-miR-377-3p, hsa-miR-377-5p, hsa-miR-378a-3p, hsa-miR-378b, hsa-miR-378g, hsa-miR-381-3p, hsa-miR-383-3p, hsa-miR-383-5p, hsa-miR-3909, hsa-miR-3912-5p, hsa-miR-3913-5p, hsa-miR-3914, hsa-miR-3922-3p, hsa-miR-3922-5p, hsa-miR-3924, hsa-miR-3925-3p, hsa-miR-3925-5p, hsa-miR-3926,
hsa-miR-3927-3p, hsa-miR-3928-5p, hsa-miR-3929, hsa-miR-3940-3p, hsa-miR-3941, hsa-miR-3942-3p, hsa-miR-3960, hsa-miR-3976, hsa-miR-409-3p, hsa-miR-410-5p, hsa-miR-412-3p, hsa-miR-421, hsa-miR-423-3p, hsa-miR-424-5p, hsa-miR-425-5p, hsa-miR-4252, hsa-miR-4256, hsa-miR-4257, hsa-miR-4258, hsa-miR-4263, hsa-miR-4264, hsa-miR-4267, hsa-miR-4270, hsa-miR-4271, hsa-miR-4276,
hsa-miR-4278, hsa-miR-4279, hsa-miR-4282, hsa-miR-4284, hsa-miR-4286, hsa-miR-4290, hsa-miR-4295, hsa-miR-4301, hsa-miR-4307, hsa-miR-4310, hsa-miR-4312, hsa-miR-4316, hsa-miR-4325, hsa-miR-4418, hsa-miR-4422, hsa-miR-4423-3p, hsa-miR-4423-5p, hsa-miR-4426, hsa-miR-4429, hsa-miR-4433b-5p, hsa-miR-4436b-3p, hsa-miR-4436b-5p, hsa-miR-4438, hsa-miR-4441, hsa-miR-4443,
hsa-miR-4446-5p, hsa-miR-4451, hsa-miR-4453, hsa-miR-4455, hsa-miR-4458, hsa-miR-4467, hsa-miR-4473, hsa-miR-4474-3p, hsa-miR-4478, hsa-miR-4483, hsa-miR-4487, hsa-miR-4488, hsa-miR-4490, hsa-miR-449a, hsa-miR-449b-3p, hsa-miR-449c-3p, hsa-miR-4500, hsa-miR-450a-1-3p, hsa-miR-4510, hsa-miR-4516, hsa-miR-452-5p, hsa-miR-4524a-3p, hsa-miR-4524b-3p, hsa-miR-4525, hsa-miR-4528,
hsa-miR-4536-5p, hsa-miR-4538, hsa-miR-454-3p, hsa-miR-455-3p, hsa-miR-4632-5p, hsa-miR-4633-3p, hsa-miR-4635, hsa-miR-4639-3p, hsa-miR-4641, hsa-miR-4643, hsa-miR-4644, hsa-miR-4645-3p, hsa-miR-4646-3p, hsa-miR-4647, hsa-miR-4649-3p, hsa-miR-4651, hsa-miR-4652-3p, hsa-miR-4658, hsa-miR-4659a-3p, hsa-miR-4659a-5p, hsa-miR-4659b-3p, hsa-miR-4659b-5p, hsa-miR-466, hsa-miR-4662a-3p, hsa-miR-4662b,
hsa-miR-4663, hsa-miR-4664-5p, hsa-miR-4665-5p, hsa-miR-4666a-3p, hsa-miR-4667-3p, hsa-miR-4667-5p, hsa-miR-4668-3p, hsa-miR-4668-5p, hsa-miR-4671-3p, hsa-miR-4672, hsa-miR-4675, hsa-miR-4677-3p, hsa-miR-4679, hsa-miR-4684-3p, hsa-miR-4684-5p, hsa-miR-4685-5p, hsa-miR-4690-3p, hsa-miR-4691-3p, hsa-miR-4691-5p, hsa-miR-4693-3p, hsa-miR-4696, hsa-miR-4697-3p, hsa-miR-4697-5p, hsa-miR-4698, hsa-miR-4699-3p,
hsa-miR-4699-5p, hsa-miR-4700-5p, hsa-miR-4701-3p, hsa-miR-4707-3p, hsa-miR-4709-3p, hsa-miR-4709-5p, hsa-miR-4713-5p, hsa-miR-4714-3p, hsa-miR-4716-3p, hsa-miR-4717-3p, hsa-miR-4720-3p, hsa-miR-4722-3p, hsa-miR-4722-5p, hsa-miR-4723-5p, hsa-miR-4724-3p, hsa-miR-4725-3p, hsa-miR-4725-5p, hsa-miR-4728-5p, hsa-miR-4731-5p, hsa-miR-4734, hsa-miR-4735-3p, hsa-miR-4739, hsa-miR-4741, hsa-miR-4743-5p, hsa-miR-4747-5p,
hsa-miR-4750-3p, hsa-miR-4753-3p, hsa-miR-4753-5p, hsa-miR-4755-3p, hsa-miR-4755-5p, hsa-miR-4756-5p, hsa-miR-4758-5p, hsa-miR-4761-5p, hsa-miR-4764-5p, hsa-miR-4766-5p, hsa-miR-4768-5p, hsa-miR-4769-3p, hsa-miR-4774-3p, hsa-miR-4775, hsa-miR-4776-3p, hsa-miR-4778-3p, hsa-miR-4778-5p, hsa-miR-4779, hsa-miR-4781-3p, hsa-miR-4786-3p, hsa-miR-4789-3p, hsa-miR-4789-5p, hsa-miR-4793-3p, hsa-miR-4793-5p, hsa-miR-4795-3p,
hsa-miR-4795-5p, hsa-miR-4796-3p, hsa-miR-4797-3p, hsa-miR-4798-3p, hsa-miR-4799-5p, hsa-miR-4804-3p, hsa-miR-483-3p, hsa-miR-484, hsa-miR-485-3p, hsa-miR-485-5p, hsa-miR-486-3p, hsa-miR-487a-3p, hsa-miR-488-5p, hsa-miR-491-5p, hsa-miR-495-3p, hsa-miR-496, hsa-miR-497-5p, hsa-miR-5002-3p, hsa-miR-5002-5p, hsa-miR-5004-5p, hsa-miR-5006-3p, hsa-miR-5006-5p, hsa-miR-500a-5p, hsa-miR-500b-3p, hsa-miR-501-5p,
hsa-miR-5010-3p, hsa-miR-5010-5p, hsa-miR-5011-5p, hsa-miR-504-3p, hsa-miR-504-5p, hsa-miR-506-5p, hsa-miR-508-5p, hsa-miR-5088-3p, hsa-miR-5089-5p, hsa-miR-509-3-5p, hsa-miR-509-3p, hsa-miR-509-5p, hsa-miR-510-3p, hsa-miR-511-3p, hsa-miR-512-3p, hsa-miR-513a-3p, hsa-miR-513a-5p, hsa-miR-513c-3p, hsa-miR-514a-3p, hsa-miR-514b-3p, hsa-miR-515-3p, hsa-miR-515-5p, hsa-miR-5186, hsa-miR-5189-3p, hsa-miR-5193,
hsa-miR-5195-3p, hsa-miR-5196-3p, hsa-miR-5196-5p, hsa-miR-519a-3p, hsa-miR-519b-3p, hsa-miR-519c-3p, hsa-miR-519d-3p, hsa-miR-519d-5p, hsa-miR-519e-3p, hsa-miR-519e-5p, hsa-miR-520a-3p, hsa-miR-520a-5p, hsa-miR-520b-3p, hsa-miR-520c-3p, hsa-miR-520d-3p, hsa-miR-520d-5p, hsa-miR-520e-3p, hsa-miR-520f-3p, hsa-miR-520f-5p, hsa-miR-520g-3p, hsa-miR-520h, hsa-miR-524-5p, hsa-miR-525-5p, hsa-miR-526b-3p, hsa-miR-532-3p,
hsa-miR-539-3p, hsa-miR-544a, hsa-miR-545-5p, hsa-miR-548aa, hsa-miR-548ac, hsa-miR-548ae-3p, hsa-miR-548ah-3p, hsa-miR-548ah-5p, hsa-miR-548aj-3p, hsa-miR-548aj-5p, hsa-miR-548am-3p, hsa-miR-548ap-3p, hsa-miR-548aq-3p, hsa-miR-548aw, hsa-miR-548az-5p, hsa-miR-548bb-3p, hsa-miR-548c-3p, hsa-miR-548d-3p, hsa-miR-548d-5p, hsa-miR-548e-5p, hsa-miR-548f-5p, hsa-miR-548g-5p, hsa-miR-548h-3p, hsa-miR-548j-3p, hsa-miR-548n,
hsa-miR-548s, hsa-miR-548t-3p, hsa-miR-548t-5p, hsa-miR-548x-3p, hsa-miR-548x-5p, hsa-miR-548z, hsa-miR-550b-2-5p, hsa-miR-550b-3p, hsa-miR-552-3p, hsa-miR-556-3p, hsa-miR-5580-3p, hsa-miR-5581-3p, hsa-miR-5582-3p, hsa-miR-5582-5p, hsa-miR-5586-3p, hsa-miR-5586-5p, hsa-miR-5589-3p, hsa-miR-5589-5p, hsa-miR-5590-5p, hsa-miR-561-5p, hsa-miR-567, hsa-miR-5680, hsa-miR-5681a, hsa-miR-5685, hsa-miR-5688,
hsa-miR-5690, hsa-miR-5692a, hsa-miR-5692b, hsa-miR-5692c, hsa-miR-5693, hsa-miR-5698, hsa-miR-570-3p, hsa-miR-573, hsa-miR-574-3p, hsa-miR-574-5p, hsa-miR-576-5p, hsa-miR-578, hsa-miR-580-3p, hsa-miR-582-5p, hsa-miR-587, hsa-miR-589-3p, hsa-miR-590-3p, hsa-miR-593-5p, hsa-miR-596, hsa-miR-599, hsa-miR-601, hsa-miR-603, hsa-miR-605-3p, hsa-miR-605-5p, hsa-miR-6069,
hsa-miR-607, hsa-miR-6073, hsa-miR-6077, hsa-miR-608, hsa-miR-6083, hsa-miR-6086, hsa-miR-6089, hsa-miR-6127, hsa-miR-6129, hsa-miR-613, hsa-miR-6130, hsa-miR-6131, hsa-miR-6133, hsa-miR-6134, hsa-miR-615-3p, hsa-miR-615-5p, hsa-miR-618, hsa-miR-619-5p, hsa-miR-621, hsa-miR-622, hsa-miR-623, hsa-miR-624-3p, hsa-miR-625-5p, hsa-miR-629-5p, hsa-miR-637,
hsa-miR-649, hsa-miR-6499-3p, hsa-miR-650, hsa-miR-6500-5p, hsa-miR-6501-5p, hsa-miR-6504-3p, hsa-miR-6506-5p, hsa-miR-6509-3p, hsa-miR-651-3p, hsa-miR-6511a-5p, hsa-miR-6512-3p, hsa-miR-6513-5p, hsa-miR-6515-3p, hsa-miR-6516-5p, hsa-miR-653-5p, hsa-miR-655-5p, hsa-miR-656-3p, hsa-miR-660-3p, hsa-miR-661, hsa-miR-663b, hsa-miR-665, hsa-miR-670-3p, hsa-miR-671-5p, hsa-miR-6720-5p, hsa-miR-6726-3p,
hsa-miR-6727-3p, hsa-miR-6731-5p, hsa-miR-6732-5p, hsa-miR-6733-5p, hsa-miR-6734-3p, hsa-miR-6735-3p, hsa-miR-6735-5p, hsa-miR-6736-5p, hsa-miR-6739-5p, hsa-miR-6740-3p, hsa-miR-6741-5p, hsa-miR-6742-3p, hsa-miR-6745, hsa-miR-6747-3p, hsa-miR-6748-3p, hsa-miR-6749-3p, hsa-miR-6749-5p, hsa-miR-675-3p, hsa-miR-6754-3p, hsa-miR-6754-5p, hsa-miR-6756-3p, hsa-miR-6756-5p, hsa-miR-6757-3p, hsa-miR-6757-5p, hsa-miR-6760-5p,
hsa-miR-6762-3p, hsa-miR-6763-5p, hsa-miR-6764-3p, hsa-miR-6765-3p, hsa-miR-6766-5p, hsa-miR-6768-5p, hsa-miR-6769a-3p, hsa-miR-6771-3p, hsa-miR-6776-5p, hsa-miR-6778-3p, hsa-miR-6778-5p, hsa-miR-6779-5p, hsa-miR-6780a-3p, hsa-miR-6780a-5p, hsa-miR-6780b-5p, hsa-miR-6782-3p, hsa-miR-6782-5p, hsa-miR-6783-5p, hsa-miR-6785-5p, hsa-miR-6786-3p, hsa-miR-6788-5p, hsa-miR-6789-3p, hsa-miR-6790-5p, hsa-miR-6792-3p, hsa-miR-6792-5p,
hsa-miR-6793-3p, hsa-miR-6794-3p, hsa-miR-6794-5p, hsa-miR-6795-3p, hsa-miR-6797-5p, hsa-miR-6799-5p, hsa-miR-6800-3p, hsa-miR-6805-5p, hsa-miR-6806-3p, hsa-miR-6807-5p, hsa-miR-6808-5p, hsa-miR-6809-3p, hsa-miR-6816-5p, hsa-miR-6817-3p, hsa-miR-6817-5p, hsa-miR-6818-3p, hsa-miR-6818-5p, hsa-miR-6824-3p, hsa-miR-6825-5p, hsa-miR-6826-3p, hsa-miR-6831-5p, hsa-miR-6833-3p, hsa-miR-6836-3p, hsa-miR-6837-3p, hsa-miR-6837-5p,
hsa-miR-6838-5p, hsa-miR-6840-3p, hsa-miR-6843-3p, hsa-miR-6845-3p, hsa-miR-6846-5p, hsa-miR-6848-3p, hsa-miR-6848-5p, hsa-miR-6849-3p, hsa-miR-6851-5p, hsa-miR-6852-3p, hsa-miR-6853-3p, hsa-miR-6855-5p, hsa-miR-6867-5p, hsa-miR-6868-3p, hsa-miR-6869-5p, hsa-miR-6870-3p, hsa-miR-6870-5p, hsa-miR-6871-3p, hsa-miR-6871-5p, hsa-miR-6872-3p, hsa-miR-6873-3p, hsa-miR-6874-5p, hsa-miR-6875-3p, hsa-miR-6878-5p, hsa-miR-6879-5p,
hsa-miR-6880-5p, hsa-miR-6881-3p, hsa-miR-6883-5p, hsa-miR-6884-3p, hsa-miR-6884-5p, hsa-miR-6885-5p, hsa-miR-6887-3p, hsa-miR-6891-5p, hsa-miR-6893-5p, hsa-miR-7-1-3p, hsa-miR-7-2-3p, hsa-miR-7-5p, hsa-miR-708-5p, hsa-miR-7106-5p, hsa-miR-7107-5p, hsa-miR-7108-5p, hsa-miR-7109-3p, hsa-miR-7110-3p, hsa-miR-7111-3p, hsa-miR-7111-5p, hsa-miR-7113-5p, hsa-miR-7151-3p, hsa-miR-7152-3p, hsa-miR-7154-3p, hsa-miR-7155-5p,
hsa-miR-7157-5p, hsa-miR-7158-5p, hsa-miR-7160-5p, hsa-miR-744-3p, hsa-miR-744-5p, hsa-miR-758-3p, hsa-miR-765, hsa-miR-766-3p, hsa-miR-7702, hsa-miR-7703, hsa-miR-7704, hsa-miR-7843-3p, hsa-miR-7843-5p, hsa-miR-7848-3p, hsa-miR-7852-3p, hsa-miR-7854-3p, hsa-miR-7855-5p, hsa-miR-7974, hsa-miR-7977, hsa-miR-8052, hsa-miR-8055, hsa-miR-8068, hsa-miR-8071, hsa-miR-8072, hsa-miR-8076,
hsa-miR-8077, hsa-miR-8081, hsa-miR-8083, hsa-miR-8085, hsa-miR-8086, hsa-miR-8089, hsa-miR-8485, hsa-miR-873-5p, hsa-miR-874-3p, hsa-miR-876-5p, hsa-miR-877-3p, hsa-miR-877-5p, hsa-miR-887-5p, hsa-miR-891a-3p, hsa-miR-9-3p, hsa-miR-9-5p, hsa-miR-922, hsa-miR-92a-2-5p, hsa-miR-92a-3p, hsa-miR-93-3p, hsa-miR-93-5p, hsa-miR-933, hsa-miR-935, hsa-miR-939-5p, hsa-miR-940,
hsa-miR-942-5p, hsa-miR-95-5p, hsa-miR-98-3p, hsa-miR-98-5p
